Organism: Bos taurus
Source: Gene Ontology annotations
Aspect: molecular function
Evidence codes: IBA biological aspect of ancestor; IEA electronic annotation

Genes annotated directly (2):
- RETREG2 (reticulophagy regulator family member 2): enables, IBA; IEA
- RETREG3 (reticulophagy regulator family member 3): enables, IEA

GO term: endoplasmic reticulum-autophagosome adaptor activity
The binding activity of a molecule that brings together an ER membrane and an autophagosome membrane during reticulophagy.
Identifier: GO:0140506
Synonyms: autophagosome-endoplasmic reticulum anchor; autophagosome-ER anchor; ER- autophagosome anchor
Parent terms: is a autophagosome-membrane adaptor activity; is a endoplasmic reticulum-organelle membrane tether activity
